# PMC7915726 F1

Organism: Homo sapiens
Source: Enrichr library PFOCR Pathways 2023
Set type: genes read from a pathway figure of a published paper
Resource: https://pfocr.wikipathways.org/

Genes (12):
EGF EGFR HGF MERTK MET MTOR NRG1 SOX2 SRC STAT3 STAT6 ZEB1

Study: PMC7915726
